Organism: Canis lupus familiaris
Source: Gene Ontology annotations
Aspect: molecular function
Evidence codes: IBA biological aspect of ancestor; IEA electronic annotation

Genes annotated directly (1):
- HAAO: enables, IEA; IBA

GO term: 3-hydroxyanthranilate 3,4-dioxygenase activity
Catalysis of the reaction: 3-hydroxyanthranilate + O2 = cis,cis-2-amino-3-(3-oxoprop-1-enyl)but-2-enedioate + H+.
Identifier: GO:0000334
Parent terms: is a oxidoreductase activity, acting on single donors with incorporation of molecular oxygen, incorporation of two atoms of oxygen
